PMC9643577-Table3.XLSX-Down-female-Gene Symbol
Homo sapiens, Enrichr library Rummagene signatures

Study: PMC9643577
Set type: gene sets mined from supplementary tables of open-access papers
Resource: https://rummagene.com/

Labelled down (340):
HGSNAT, TM6SF1, HCLS1, SYNE1, GGTA1, VWF, CYTIP, HNRNPA0, MRNIP, CTAGE8, ITM2A, AOAH, IGF1, LONRF1, DUSP2, OSR2, CTAGE6, KCNJ18, CNR1, ABHD12, COL4A3, NUDT11, SHISA3, CD72, BMP2K,
ALOX15B, IL6, CCL21, SVEP1, FILIP1, HMOX1, CPXM1, TRIB3, TPGS2, MRO, EVL, CD37, RNASE6, MDFIC, PKD1L3, AIF1L, DPP10, HSP90B1, PSIP1, ARID5B, GPR183, TMPRSS13, COL4A4, SUSD3, CRX,
DCLK1, CD163, EIF3A, ATP6V1G2, FGD3, SLA, FAM162B, EEF2, PACSIN1, NEXN, PIK3R3, CD8B, ART4, TP53INP1, DMD, AKNA, GLIPR1, NLGN4X, DOCK8, CRTAM, PLN, HECTD2, TTN, FAM107A, NIBAN3,
SCRG1, ZBTB16, CXCL12, SH3BP5, RHOBTB3, CXCL6, CRLF1, STAG3, GIMAP5, POU2F2, CD36, LGI1, S1PR1, KLRK1, TSC22D3, CD48, PCNX3, PIK3R1, GCSAM, IL16, FCRL1, KCNJ12, STAT4, HSP90B2P, ZBTB10,
CELF2, PRKCB, TNNT3, GADD45B, TF, KLRC4, NUDT10, GP1BA, NIBAN1, LY86, MS4A7, GZMK, TMEM156, EBI3, CD8B2, RGS2, CNTNAP2, STAR, PDCD1, DUSP1, DPT, PSD2, CLEC2D, EIF1AX, ADORA3,
ARRDC5, NFATC1, ATF3, WDFY4, CACNA1I, TBX21, TRHR, CYP26B1, DNAJB7, TSGA13, SERPINE1, WT1, CNKSR3, MAP4K1, ATOH8, PPM1D, CLDN5, MYRIP, BCL11A, LHFPL6, HAS1, CCN1, SERPINE2, PDK4, ADAMTS16,
MYO1B, ADD2, CXCL5, ZFP36, LYVE1, GNG4, SLC19A2, PARP11, MID2, NOP56, IL6ST, ARHGEF26, SRGN, FCMR, ITK, MUC2, BTG2, BTG1, MAP1B, KLRC4-KLRK1, CYP1B1, IPO7, KCNK2, CTSW, FOS,
SLITRK3, NFIL3, HOXB1, CREB3L2, MEDAG, SLC9A9, CA10, RGS1, SHPRH, SETBP1, PRKAR1A, AKT2, CCL5, RERGL, GNG7, RPS28, CAVIN2, LRRIQ3, SLC7A5, AUTS2, F2RL3, KCNE4, ARHGAP24, SERPINF1, EBF1,
PI16, OGN, ARHGEF7, PPM1B, DDIT4, MADCAM1, CANX, SLIT3, KLF9, FCRL2, CEBPD, IRAG2, CD96, GPR171, APOLD1, POLR1E, CXCR4, TNC, CD84, BTK, CLEC10A, FYB1, GAL, NME9, RPS2,
RCSD1, KLHL6, SLAMF6, SACS, CTAGE4, TAGAP, PTGER3, CEACAM21, JAK1, GALNT16, SLC31A2, CTAGE15, ATG4C, DNAJB4, ADAM12, P2RY12, LOX, ADAMTS1, ZNF22, CD69, APBB1IP, CCR2, KLF8, ADRB2, RASSF1,
SESN1, SGCG, NCKAP1L, TMEM131L, SEMA3D, FOXP2, RPL18A, CTSG, KLHL13, PNRC1, NR4A1, KLRG1, PLTP, RSPO2, RASD1, ANGPTL1, ANK2, ITGAD, CTAGE9, MIA2, USP9Y, FGFR1, GIMAP7, RECK, SGK1,
FKBP5, TRIML2, LAPTM5, USP51, CEP120, PTX3, NAPSA, ERRFI1, AGTR2, KLRC1, IL7R, NLGN4Y, NTRK2, MAP3K1, BACH2, APPBP2, ZNF831, HSPA13, LIFR, MYCT1, CXCL9, TMEM38B, SFRP1, AVPR1A, RASGRF2,
NGFR, KIF26B, TCF7, TSPAN7, MMP19, MGAT4A, EMP1, THBS1, TNIP3, IL2, CHRDL1, TRIM60, REL, CCDC57, CTAGE1, EFCAB6, PAG1, MVB12B, GAPT, CMKLR1, GIMAP1, ABCB1, RAB39B, TRIM63, EIF1AY,
FREM1, HVCN1, RASGRP2, PSAT1, CCDC80, DIRAS2, IKZF1, CDK9, IL33, PVRIG, CASD1, SCARA5, KANK1, STK4, PAIP2
